# mitotic spindle midzone assembly

Organism: Candida parapsilosis CDC317
Source: Gene Ontology annotations
Aspect: biological process
Evidence codes: IEA electronic annotation

The cell cycle process in which the aggregation, arrangement and bonding together of a set of components forms the spindle midzone.

Genes annotated directly (1):
- TUB4 (gamma-tubulin): acts upstream of or within, IEA

Identifier: GO:0051256
Synonyms: mitotic spindle midzone biogenesis; mitotic spindle midzone biosynthesis; mitotic spindle midzone formation; spindle midzone assembly involved in mitosis; spindle midzone biogenesis involved in mitosis; spindle midzone formation involved in mitosis
Parent terms: is a spindle midzone assembly; is a mitotic cell cycle process; part of mitotic spindle elongation; part of mitotic spindle assembly
